microRNA set: RNF182
Species: Homo sapiens
Database: miEAA, NPInter mature

microRNAs (19):
hsa-miR-365b-3p, hsa-miR-3115, hsa-miR-4313, hsa-miR-365a-3p, hsa-miR-4263, hsa-miR-338-3p, hsa-miR-3065-3p, hsa-miR-193b-3p, hsa-miR-409-3p, hsa-miR-3143, hsa-miR-524-3p, hsa-miR-2053, hsa-miR-569, hsa-miR-377-3p, hsa-miR-520d-3p, hsa-miR-381-3p, hsa-miR-629-3p, hsa-miR-767-3p, hsa-miR-15b-3p
